Gene list: Miyoshi Myopathy
Species: Homo sapiens
Database: Harmonizome dataset DisGeNET Gene-Disease Associations
Description: Miyoshi myopathy (MM) is a distal myopathy (see this term) characterized by weakness in the distal lower extremity posterior compartment (gastrocnemius and soleus muscles) and is associated with difficulties in standing on tip toes. (Orphanet Rare Disease Ontology, Orphanet_45448)
Link: https://www.disgenet.org/browser/0/1/0/C1850808
Set type: disease
Association: gene-disease associations curated from genetic association studies
Measurement: genetic association by data aggregation from genome-wide association and other genetic association studies

Genes (7):
DCTN1, DYSF, ANO5, ADD2, PROM1, CAPN3, PARVB
